# OXCARBAZEPINE

Organism: Homo sapiens
Source: DSigDB
Evidence: approved drug, PubChem bioassay activity

Targets (15):
- SCN5A (sodium voltage-gated channel alpha subunit 5)
- GAPDH (glyceraldehyde-3-phosphate dehydrogenase)
- VDR (vitamin D receptor): Potency 50.1187 uM
- EIF4H (eukaryotic translation initiation factor 4H)
- PABPC1 (poly(A) binding protein cytoplasmic 1)
- SCN2A (sodium voltage-gated channel alpha subunit 2)
- SCN9A (sodium voltage-gated channel alpha subunit 9)
- SCN3A (sodium voltage-gated channel alpha subunit 3)
- MRGPRX1 (MAS related GPR family member X1)
- SCN10A (sodium voltage-gated channel alpha subunit 10)
- SCN7A (sodium voltage-gated channel alpha subunit 7)
- SCN8A (sodium voltage-gated channel alpha subunit 8)
- SCN4A (sodium voltage-gated channel alpha subunit 4)
- SCN11A (sodium voltage-gated channel alpha subunit 11)
- SCN1A (sodium voltage-gated channel alpha subunit 1)
